Set: TG(22:1(13Z)/18:3(9Z,12Z,15Z)/22:5(4Z,7Z,10Z,13Z,16Z))
Species: Homo sapiens
Database: Harmonizome dataset HMDB Metabolites of Enzymes
Link: http://www.hmdb.ca/metabolites/HMDB51808
Set type: metabolite
Association: protein-metabolite associations by manual literature curation
Measurement: association by literature curation

Genes (34):
DGAT1, PLB1, CPT1A, CPT2, PNPLA3, DGAT2, APOA5, P4HB, LIPG, MOGAT1, LIPA, MOGAT3, SLC27A1, PNLIPRP1, PNLIP, LIPC, APOA4, LIPF, MTTP, APOA1, CETP, CD36, CES1, PNPLA4, LIPE,
APOB, LPL, MGLL, MOGAT2, APOE, APOC3, CEL, CPT1B, PNLIPRP2
